Organism: Homo sapiens
Source: miEAA, miRTarBase mature

microRNAs (77):
hsa-miR-548aa, hsa-miR-30a-5p, hsa-miR-4743-3p, hsa-miR-548t-3p, hsa-miR-4514, hsa-miR-6131, hsa-miR-548as-3p, hsa-miR-4781-3p, hsa-miR-4673, hsa-miR-1277-5p, hsa-miR-6890-5p, hsa-miR-219a-5p, hsa-miR-215-3p, hsa-miR-6790-3p, hsa-miR-6832-5p, hsa-miR-4782-3p, hsa-miR-940, hsa-miR-548ay-3p, hsa-miR-3929, hsa-miR-6736-3p, hsa-miR-3663-5p, hsa-miR-4692, hsa-miR-205-3p, hsa-miR-190a-3p, hsa-miR-588,
hsa-miR-6888-3p, hsa-miR-519a-3p, hsa-miR-203b-3p, hsa-miR-143-5p, hsa-miR-376a-3p, hsa-miR-649, hsa-miR-3136-3p, hsa-miR-548ap-3p, hsa-miR-4645-5p, hsa-miR-326, hsa-miR-519c-3p, hsa-miR-6773-3p, hsa-miR-431-5p, hsa-miR-130a-5p, hsa-miR-3187-3p, hsa-miR-7158-3p, hsa-miR-23a-3p, hsa-miR-4635, hsa-miR-6766-3p, hsa-miR-23c, hsa-miR-4701-5p, hsa-miR-378a-5p, hsa-miR-23b-3p, hsa-miR-6499-3p, hsa-miR-3170,
hsa-miR-4755-3p, hsa-miR-6874-5p, hsa-miR-193b-5p, hsa-miR-4680-5p, hsa-miR-4717-3p, hsa-miR-6513-3p, hsa-miR-3650, hsa-miR-505-5p, hsa-miR-8070, hsa-miR-573, hsa-miR-8062, hsa-miR-519b-3p, hsa-miR-6821-3p, hsa-miR-376b-3p, hsa-miR-6893-5p, hsa-miR-7155-3p, hsa-miR-6808-5p, hsa-miR-3616-5p, hsa-miR-4478, hsa-miR-4435, hsa-miR-4795-5p, hsa-miR-5011-5p, hsa-miR-548s, hsa-miR-6078, hsa-miR-6855-5p,
hsa-miR-548at-3p, hsa-miR-511-5p

microRNA set: RPP14
